Disease: dentinogenesis imperfecta
Species: Homo sapiens
Database: Rat Genome Database disease ontology annotations
Description: A tooth disease characterized by discolored, opalescent teeth that has material basis in mutation in the DSPP gene on chromosome 4q22.
Identifier: DOID:4154
Synonyms: capdepont teeth; Dentinogenesis Imperfecta 1; Dentinogenesis Imperfecta, Shields Type 2; Dentinogenesis Imperfecta, Shields Type Ii; DENTINOGENESIS IMPERFECTA TYPE 2; Dentinogenesis Imperfecta without Osteogenesis Imperfecta
Parent terms: is a autosomal dominant disease; is a tooth disease; is a Tooth Abnormalities
Child terms with annotated genes: osteogenesis imperfecta type 1 (5); Autosomal Dominant Deafness 39 with Dentinogenesis Imperfecta 1 (1); Odontochondrodysplasia (2); Dentinogenesis Imperfecta, Shields Type 3 (1)
Evidence codes: EXP inferred from experiment; IAGP association of genotype and phenotype; ISO sequence orthology; ISS sequence or structural similarity

Genes annotated directly (4):
- COL1A1 (collagen type I alpha 1 chain): IAGP PMID:11286811; IAGP from ClinVar PMID:12362985; IAGP from ClinVar PMID:17078022; 1 more
- COL1A2 (collagen type I alpha 2 chain): IAGP from ClinVar PMID:16705691; IAGP from ClinVar PMID:17078022; IAGP from ClinVar PMID:25741868
- DSPP (dentin sialophosphoprotein): EXP from CTD; IAGP from OMIM; IAGP PMID:11175790; 2 more
- KIF5B (kinesin family member 5B): IAGP from ClinVar

Further genes annotated to more specific terms (5):
LOC126862586, MIA3, PTEN, RYR1, TRIP11
